GO term: matrix side of mitochondrial inner membrane
Species: Gallus gallus
Database: Gene Ontology annotations
Description: The leaflet of a mitochondrial inner membrane that faces the matrix, including any protein embedded in, attached to, or peripherally associated with it.
Identifier: GO:0099617
Parent terms: is a lumenal side of membrane; part of mitochondrial inner membrane
Aspect: cellular component
Evidence codes: IEA electronic annotation; ISS sequence or structural similarity

Genes annotated directly (4):
- A0A8V0YYD2: colocalizes with, IEA
- BDH1: located in, ISS
- NDUFAF5 (NADH:ubiquinone oxidoreductase complex assembly factor 5): located in, IEA
- NOA1 (nitric oxide associated 1): colocalizes with, IEA
